microRNA set: Leukemia B-Cell
Species: Homo sapiens
Database: miEAA, MNDR precursor

microRNAs (137):
hsa-let-7a-1 hsa-let-7a-2 hsa-let-7a-3 hsa-let-7f-1 hsa-let-7f-2 hsa-mir-1-1 hsa-mir-1-2 hsa-mir-101-1 hsa-mir-101-2 hsa-mir-103a-1 hsa-mir-103a-2 hsa-mir-103b-1 hsa-mir-103b-2 hsa-mir-105-1 hsa-mir-105-2 hsa-mir-1184-1 hsa-mir-1233-1 hsa-mir-1233-2 hsa-mir-124-1 hsa-mir-124-2 hsa-mir-124-3 hsa-mir-128-1 hsa-mir-128-2 hsa-mir-1285-1 hsa-mir-1285-2
hsa-mir-129-1 hsa-mir-129-2 hsa-mir-1302-1 hsa-mir-1302-2 hsa-mir-1302-3 hsa-mir-1302-4 hsa-mir-1302-5 hsa-mir-1302-6 hsa-mir-1302-7 hsa-mir-1302-8 hsa-mir-133a-1 hsa-mir-133a-2 hsa-mir-135a-1 hsa-mir-135a-2 hsa-mir-138-1 hsa-mir-138-2 hsa-mir-151a hsa-mir-153-1 hsa-mir-153-2 hsa-mir-16-1 hsa-mir-16-2 hsa-mir-181a-1 hsa-mir-181a-2 hsa-mir-181b-1 hsa-mir-181b-2
hsa-mir-194-1 hsa-mir-194-2 hsa-mir-196a-1 hsa-mir-196a-2 hsa-mir-1972-1 hsa-mir-199a-1 hsa-mir-199a-2 hsa-mir-19b-2 hsa-mir-203a hsa-mir-218-1 hsa-mir-218-2 hsa-mir-24-1 hsa-mir-24-2 hsa-mir-26a-1 hsa-mir-26a-2 hsa-mir-29b-1 hsa-mir-29b-2 hsa-mir-30c-1 hsa-mir-30c-2 hsa-mir-3130-1 hsa-mir-3130-2 hsa-mir-3179-1 hsa-mir-3179-2 hsa-mir-3179-3 hsa-mir-320b-1
hsa-mir-320b-2 hsa-mir-320c-1 hsa-mir-320c-2 hsa-mir-320d-1 hsa-mir-320d-2 hsa-mir-329-1 hsa-mir-329-2 hsa-mir-371a hsa-mir-376a-1 hsa-mir-376a-2 hsa-mir-378d-1 hsa-mir-378d-2 hsa-mir-450a-1 hsa-mir-450a-2 hsa-mir-451a hsa-mir-486-1 hsa-mir-509-1 hsa-mir-509-2 hsa-mir-509-3 hsa-mir-512-1 hsa-mir-512-2 hsa-mir-513a-1 hsa-mir-513a-2 hsa-mir-514a-1 hsa-mir-514a-2
hsa-mir-514a-3 hsa-mir-515-1 hsa-mir-515-2 hsa-mir-516a-1 hsa-mir-516a-2 hsa-mir-516b-1 hsa-mir-516b-2 hsa-mir-518a-1 hsa-mir-518a-2 hsa-mir-519a-1 hsa-mir-519a-2 hsa-mir-521-1 hsa-mir-521-2 hsa-mir-526a-1 hsa-mir-526a-2 hsa-mir-548a-1 hsa-mir-548a-2 hsa-mir-548a-3 hsa-mir-548d-1 hsa-mir-548d-2 hsa-mir-550a-1 hsa-mir-550a-2 hsa-mir-550a-3 hsa-mir-550b-1 hsa-mir-550b-2
hsa-mir-663a hsa-mir-664a hsa-mir-7-1 hsa-mir-7-2 hsa-mir-7-3 hsa-mir-9-1 hsa-mir-9-2 hsa-mir-9-3 hsa-mir-92a-2 hsa-mir-941-1 hsa-mir-941-3 hsa-mir-941-4
